# RAD51

Organism: Saccharomyces cerevisiae
Source: YeastEnrichr library PPI Hubs BioGRID 2018
Set type: interaction partners of the named gene

Genes (63):
APC2, ARO1, CCR4, CLU1, CMR1, CPA2, CSM2, CST9, DHH1, EFT1, FAS1, GCN20, GFA1, GIS2, GUS1, HED1, HHT2, HMG1, HMO1, HRR25, HSC82, HSP60, HSP82, ILV1, KAP123,
MED6, MEI5, MKT1, MLH1, MPT5, MRX21, PFK1, PHO85, POL30, PSA1, PSY3, PUF2, RAD23, RAD51, RAD52, RAD54, RAD55, RAD57, RAD59, RDH54, RFA1, RFA2, RFA3, RPA135, RPB2,
RPT3, RVB2, SAP1, SAW1, SGS1, SMT3, SRS2, SSB2, TDH2, TRI1, UBC9, VRP1, YHB1
